Organism: Bos taurus
Source: Gene Ontology annotations
Aspect: molecular function
Evidence codes: IBA biological aspect of ancestor; IEA electronic annotation

Genes annotated directly (3):
- CDC20 (cell division cycle 20): enables, IBA
- CDC20B (cell division cycle 20B): enables, IBA
- PEX12 (peroxisomal biogenesis factor 12): enables, IBA; IEA

Genes annotated directly: enables, IEA (4):
- BTRC
- ENTREP1 (endosomal transmembrane epsin interactor 1)
- RBCK1 (RANBP2-type and C3HC4-type zinc finger containing 1)
- TRIB3 (tribbles pseudokinase 3)

GO term: ubiquitin ligase activator activity
Binds to and increases the activity of a ubiquitin ligase.
Identifier: GO:1990757
Parent terms: is a ubiquitin-protein transferase activator activity
